CDT1 (Homo sapiens): relations recorded in MSigDB transcription factor motif sets

CDT1 has its expression controlled by E2F1 [PMID 14990995]; RB1; TFDP1 [PMID 14990995].